GO term: response to high light intensity
Species: Bos taurus
Database: Gene Ontology annotations
Description: Any process that results in a change in state or activity of a cell or an organism (in terms of movement, secretion, enzyme production, gene expression, etc.) as a result of a high light intensity stimulus.
Identifier: GO:0009644
Parent terms: is a response to light intensity
Child terms with annotated genes: cellular response to high light intensity (1)
Aspect: biological process
Evidence codes: IEA electronic annotation

Genes annotated directly (1):
- SCN11A (sodium voltage-gated channel alpha subunit 11): involved in, IEA

Further genes annotated to more specific terms (1):
- SLC24A4 (solute carrier family 24 member 4)
